SPC42
Saccharomyces cerevisiae, YeastEnrichr library PPI Hubs BioGRID 2018

Set type: interaction partners of the named gene

Genes (60):
MLP2, SPC110, NDC1, SPC98, NBP1, UBA4, CLB5, KIN3, ESA1, MPS1, CNM67, CDC55, SFI1, SPC19, NOP53, NUF2, SMC1, TPK1, SPC72, BBP1, END3, CDC28, UFD1, KOG1, SLX5,
SSB2, PRP43, YCK1, NUD1, UBC9, TOS3, TUB4, SPO21, DAD2, SAK1, CDC14, DYN1, KAR1, PTK2, ATG1, CDC31, ADY3, CMK1, NFI1, MPS3, SPC29, DHH1, KIN4, FRT1, SWE1,
NIP100, LGE1, SPC97, MSG5, MPS2, PHO85, SPC42, CMD1, HDA2, NIS1
